CTDSP2
Homo sapiens, Enrichr library BioPlex 2017

Set type: proteins that physically interact with the named protein or belong to its complex
Resource: http://bioplex.hms.harvard.edu/

Genes (18):
ZMYM6, ZC3H3, INTS6, NEK4, ANKRD13D, MAP7D1, CTDSP1, PRR14, ENDOD1, MAP7, UBTF, NEK1, CWC22, ANKRD13A, ATP2B3, TBC1D4, CDCA3, POM121
